GO term: amino acid biosynthetic process
Species: Aspergillus nidulans FGSC A4
Database: Gene Ontology annotations
Description: The chemical reactions and pathways resulting in the formation of amino acids, organic acids containing one or more amino substituents.
Identifier: GO:0008652
Synonyms: amino acid anabolism; amino acid biosynthesis; amino acid formation; amino acid synthesis; cellular amino acid biosynthetic process
Parent terms: is a amino acid metabolic process; is a biosynthetic process
Child terms with annotated genes: L-histidine biosynthetic process (8); L-ornithine biosynthetic process (2); 4-aminobenzoate biosynthetic process (1); aspartate family amino acid biosynthetic process (34); serine family amino acid biosynthetic process (15); pyruvate family amino acid biosynthetic process (10); glutamate family amino acid biosynthetic process (21); L-homoserine biosynthetic process (3); L-citrulline biosynthetic process (1); amino acid salvage (1); erythrose 4-phosphate/phosphoenolpyruvate family amino acid biosynthetic process (9)
Aspect: biological process
Evidence codes: IEA electronic annotation; IMP mutant phenotype

Genes annotated directly (1):
- cysB: acts upstream of or within, IMP PMID:17482430

Genes annotated directly: involved in, IEA (7):
- ANIA_04443 (5-methyltetrahydropteroyltriglutamate-homocysteine S-methyltransferase)
- ANIA_04793 (aspartate-semialdehyde dehydrogenase)
- ANIA_05959 (prephenate dehydrogenase (NADP(+)))
- ANIA_08859 (aspartate kinase)
- ANIA_11135 (prephenate dehydratase PHA2)
- argEF (bifunctional acetylglutamate kinase/N-acetyl-gamma-glutamyl-phosphate reductase)
- ornA

Further genes annotated to more specific terms (83):
metE, ANIA_03031, arg2, ANIA_10808, ANIA_00797, lys9, trpC, ANIA_01583, cpa-1, ANIA_09317, ANIA_05134, ANIA_01150, leu2A, ANIA_06654, acoA, cysF, ANIA_06140, ANIA_02526, ANIA_05444, lysB, ANIA_03495, ilv3, ANIA_02042, hisHF, ANIA_00717,
luA, trpB, AN2882, ANIA_05999, ANIA_05426, ANIA_10298, ANIA_04430, ANIA_01446, ANIA_05799, ANIA_05817, aarA, ANIA_04355, ANIA_07113, amcA, pabaA, ANIA_05883, ANIA_07387, ANIA_00840, ANIA_01883, ANIA_08215, ANIA_01342, cysD, ANIA_02914, cysA, ANIA_06048,
ilv3B, ANIA_08754, metG, ANIA_03748, his3, ANIA_04956, ANIA_09279, ANIA_04401, ANIA_05820, hcsA, lysA, ANIA_08866, ANIA_06648, gdhA, ANIA_03058, argB, ANIA_02293, ANIA_07044, ANIA_10766, lysF, glnA, ANIA_06025, otaA, ANIA_06866, ANIA_07564,
ANIA_08843, ANIA_03830, ANIA_02793, ANIA_03634, trpE, ANIA_10745, ANIA_02723, ANIA_08709
